TG(24:0/24:0/20:3n6)
Homo sapiens, Harmonizome dataset HMDB Metabolites of Enzymes

Link: http://www.hmdb.ca/metabolites/HMDB47161
Set type: metabolite
Association: protein-metabolite associations by manual literature curation
Measurement: association by literature curation

Genes (34):
APOA1 APOA4 APOA5 APOB APOC3 APOE CD36 CEL CES1 CETP CPT1A CPT1B CPT2 DGAT1 DGAT2 LIPA LIPC LIPE LIPF LIPG LPL MGLL MOGAT1 MOGAT2 MOGAT3
MTTP P4HB PLB1 PNLIP PNLIPRP1 PNLIPRP2 PNPLA3 PNPLA4 SLC27A1
